Organism: Homo sapiens
Source: Harmonizome dataset GO Molecular Function Annotations 2023
Set type: molecular function
Association: gene-molecular function associations from curated gene annotations
Measurement: association by literature curation

Genes (475):
TFDP3, DHX36, SREBF1, NPAS4, ZNF799, BRD4, ZNF518B, HNF1A, NHLH1, EGR2, MLXIP, TCF7L2, CYP1A1, CIC, RXRA, PRDM16, RFXAP, SIX1, NR5A1, GABPA, CALCOCO1, MAX, HNF4A, HINFP, GRHL2,
SALL2, HOXC13, BARHL1, HOXC8, STAT1, ZBED2, FOXD3, ALX4, CEBPA, UHRF1, SOX17, DEAF1, ZNF518A, SOX6, BARHL2, RHOXF1, RARA, KCNH2, HMGB1, ALX3, ASCL5, BHLHA9, ISX, ZNF568, TFEB,
ATF3, ZNF625, FOXN1, LHX4, SOX9, ZNF175, DUXA, MYOD1, PHOX2A, ARID4A, ZBTB17, ETS1, SCX, CREB3L3, MSC, KLF1, NR1H4, NFYC, PITX2, PURB, SOX7, TNF, SOX13, BARX2, ARNT,
ZNF217, IRF2, VSX2, PHOX2B, CDX2, ZNF627, FLI1, AHR, HOXD9, PBX2P1, GBX2, RORA, SUV39H2, SNAI2, RPS3, ATOH7, IRF1, NFE2, TFAP2A, AEBP1, ATMIN, FOXN2, ZNF844, PRDM5, PER2,
ATF6, NKX2-1, LHX2, ELK1, KLF17, ZBTB14, EGR1, MACROH2A1, DMRT1, ZNF174, ZNF281, ZBTB8A, TAF9, GLI3, UBA2, CREM, ZNF563, DUX5, E2F7, SOX18, MACROH2A2, USF3, NFXL1, ADNP, VEZF1,
YY1, ATF4, ASCL3, ENO1, TBX18, POU2F2, KLF11, SOX5, PRDM2, RBL2, PLAGL1, CUX1, ACTN4, ZNF746, LHX8, DUX4L2, MEF2C, SOX10, FERD3L, SIM2, DBP, TCF12, YAP1, ZBTB5, TBL1XR1,
SFPQ, TCF24, HSF1, ZBTB48, TFAP2B, NPAS1, DDIT3, ISL2, TFAP4, ERBB4, MEF2A, SOX11, SMAD4, HOXB8, ZNF263, PROX1, PTF1A, PRDM9, GBX1, STOX1, RELA, FOXI1, ZBTB46, PURG, ASCL2,
TBX20, HAND1, EPAS1, TFDP2, DUX3, SNCA, ANKRD23, RREB1, SOX12, BAHD1, TBX21, SETX, JUND, HHEX, TRPS1, CASZ1, ZNF441, ZBED4, DUX4L5, ESX1, CREB3, ZNF639, NFE4, RBBP5, HDAC5,
RHOXF2, RUNX1, TCF23, CHD3, SOX4, E4F1, SATB1, ZNF512B, SCRT2, RB1, HOXD3, DUX4L9, CRX, SIM1, FOXJ1, HMX1, BARX1, ZNF709, ZNF14, STAT3, ELL3, TP53, FOXM1, BASP1, TFAP2C,
NCOR1, NFIL3, DACH1, TWIST1, SATB2, AZF1, PER3, TWIST2, GATA6, XRCC6, GATA4, TCF21, ASCL4, ATF2, FOXH1, MSX2, SUV39H1, SMAD6, XBP1, DUX4L4, ARID5B, ATF6B, NKX2-2, NFKB1, ASCL1,
ISL1, KLF4, TFE3, CTCF, POLRMT, HOXC10, MSX1, CUX2, ALX1, NR1D1, BCOR, ZNF395, BRD7, NR5A2, FOXK2, ZBTB4, NFYA, DRGX, CARM1, HESX1, ZNF442, CREB3L1, CDC5L, PSG1, FOXA3,
KLF15, TAF2, FOXK1, FOXO3, NR2C2, HSF2, DUX4L3, TCF7, CTCFL, PBX1, ASH2L, RXRB, TCF15, ZNF142, NPAS3, SMAD2, FOXP1, LONP1, LEF1, PAX6, ZNF44, FOXC1, HMGB2, CDX4, ETV5,
ZNF516, GLI1, TFDP1, DUX4L7, ARID5A, MEF2D, ZNF517, TBP, STOX2, OXSR1, HOXB1, GFI1, HIF1A, BBX, RFX6, MEN1, PURA, RFX5, FOXN3, MIXL1, FOXA2, PAX8, DRAP1, MAFK, TP73,
ATF7, MLX, OTP, SCRT1, ZNF658, ATF1, LHX6, RNF10, POU5F1, GATA3, PRDM14, RBL1, HOXD8, LMX1B, TAF4, ZNF700, SNAI1, ZNF57, HIF3A, AGO2, VSX1, TIPARP, ZNF878, MESP1, MTERF3,
REST, E2F3, YY2, NKX2-5, GATA1, NR3C1, ZNF579, NKX3-1, TFAM, NANOG, AGO1, JUN, LHX1, KDM5A, MYOG, HMGA1, TAF7, ZNF823, BRCA1, CRY2, HDAC1, HMGA2, MMP12, DUX4L1, CREB3L2,
AIRE, CDK5RAP2, TBX22, E2F2, ZNF433, NFE2L2, HMX2, BMAL1, E2F1, E2F8, NPM1, CDX1, ELK3, ZBTB20, ZNF443, ZNF696, FOS, CEBPB, FOXC2, PARK7, ELL, MELTF, FOSL2, FOXA1, ZNF791,
TFAP2D, ZNF513, PER1, SMAD3, SPI1, CIITA, FOXF1, NR1I2, TFCP2, SNAPC3, LHX3, GABPB1, NR1I3, LHX5, ETV6, TAL1, MNT, RUNX3, PAX2, MXI1, MZF1, NFX1, ZNF335, RFXANK, NFYB,
DLX5, DUXB, STAT6, SOX2, ZNF101, OSR2, FOXF2, GRHL1, GLIS2, RFX3, IKZF5, HNRNPL, LMX1A, RHOXF2B, DMBX1, THRA, ARID4B, ATF5, KLF10, ZBTB10, ZBED6, SMARCA2, PPARG, PRDX5, HAND2,
WT1, TBL1X, HDAC4, ZNF510, XRCC5, HMX3, KMT2D, ELL2, GATA5, E2F6, DUX4L6, MYC, FOXN4, AKR1B1, TCF3, ESRRB, NR1H3, FIGLA, CREBRF, ETV7, ZNF589, XRN2, HOXD4, LHX9, TFAP2E

Gene list: transcription cis-regulatory region binding
Interacting selectively and non-covalently with a specific sequence of DNA that is part of a regulatory region that controls transcription of that section of the DNA. The transcribed region might be described as a gene, cistron, or operon. (Gene Ontology, GO_0000976)
Link: http://amigo.geneontology.org/amigo/term/GO:0000976
